Set: Brugada syndrome
Species: Homo sapiens
Database: Enrichr library Rare Diseases GeneRIF Gene Lists
Set type: genes associated with a disease
Resource: https://www.ncbi.nlm.nih.gov/gene/about-generif

Genes (59):
ABCC9, ALDH2, CACNA1C, CACNA1F, CACNA2D1, CACNB2, CALM2, DSP, ERG, FGF12, GJA1, GPD1L, HCN4, HEY2, HLA-B, HLA-DQB1, HLA-DRB1, HSPB7, JUP, KCNAB2, KCNB2, KCND2, KCND3, KCNE1, KCNE2,
KCNE3, KCNE5, KCNH2, KCNIP2, KCNJ16, KCNJ8, KCNK17, KCNQ1, KCNT1, LMNA, LRRC10, NKX2-1, PKP2, PRKAG2, RANGRF, SCN10A, SCN1A, SCN1B, SCN2B, SCN3B, SCN4A, SCN4B, SCN5A, SCNN1A, SEMA3A,
SLMAP, TBX5, TCAP, TMEM43, TNNI3K, TPM1, TRPM4, TTN, VCL
